# L-erythro-tetrahydrobiopterin

Organism: Homo sapiens
Source: Harmonizome dataset HMDB Metabolites of Enzymes
Set type: metabolite
Association: protein-metabolite associations by manual literature curation
Measurement: association by literature curation

Genes (7):
- PAH (phenylalanine hydroxylase)
- SPR (sepiapterin reductase)
- TPH2 (tryptophan hydroxylase 2)
- AGMO (alkylglycerol monooxygenase)
- TH (tyrosine hydroxylase)
- QDPR (quinoid dihydropteridine reductase)
- TPH1 (tryptophan hydroxylase 1)

Link: http://www.hmdb.ca/metabolites/HMDB59658
